Pathway: Notch
Species: Rattus norvegicus
Database: NetPath, Enrichment Map gene sets
Note: members projected from human orthologs

Genes (44):
- Src (SRC proto-oncogene, non-receptor tyrosine kinase)
- Nfkb1 (nuclear factor kappa B subunit 1)
- Jag2 (jagged canonical Notch ligand 2)
- Furin (furin (paired basic amino acid cleaving enzyme))
- Cul1 (cullin 1)
- Mapk3 (mitogen activated protein kinase 3)
- Ncstn (nicastrin)
- Ncor2 (nuclear receptor co-repressor 2)
- Gsk3b (glycogen synthase kinase 3 beta)
- Hdac2 (histone deacetylase 2)
- Snw1 (SNW domain containing 1)
- Lef1 (lymphoid enhancer binding factor 1)
- Smad1 (SMAD family member 1)
- Psenen (presenilin enhancer gamma secretase subunit)
- Aph1b (aph-1 homolog B, gamma secretase subunit)
- Skp2 (S-phase kinase associated protein 2)
- Rela (RELA proto-oncogene, NF-kB subunit)
- Psen2 (presenilin 2)
- Notch2 (notch receptor 2)
- Hes1 (hes family bHLH transcription factor 1)
- Mfng (MFNG O-fucosylpeptide 3-beta-N-acetylglucosaminyltransferase)
- Jak2 (Janus kinase 2)
- Mapk1 (mitogen activated protein kinase 1)
- Dll3 (delta like canonical Notch ligand 3)
- Akt1 (AKT serine/threonine kinase 1)
- Ccn3 (cellular communication network factor 3)
- Smad3 (SMAD family member 3)
- Rbx1 (ring-box 1)
- Skp1 (S-phase kinase-associated protein 1)
- Hes6 (hes family bHLH transcription factor 6)
- Pik3r1 (phosphoinositide-3-kinase regulatory subunit 1)
- Yy1 (YY1 transcription factor)
- Cirsr (corepressor of RBPJ and splicing regulator)
- Tcf3 (transcription factor 3)
- Fhl1 (four and a half LIM domains 1)
- Maml1 (mastermind-like transcriptional coactivator 1)
- Lfng (LFNG O-fucosylpeptide 3-beta-N-acetylglucosaminyltransferase)
- Ring1 (ring finger protein 1)
- Stat3 (signal transducer and activator of transcription 3)
- Maml3 (mastermind-like transcriptional coactivator 3)
- Notch4 (notch receptor 4)
- App (amyloid beta precursor protein)
- Dll4 (delta like canonical Notch ligand 4)
- Maml2 (mastermind-like transcriptional coactivator 2)
